Set: MP:0010413 complete atrioventricular septal defect
Species: Mus musculus
Database: Enrichr library MGI Mammalian Phenotype 2017
Set type: genes associated with a phenotype

Genes (19):
Ccn1, Cfc1, Dnah11, Dnah5, Dync2h1, Gata4, Gdf1, Gpc3, Ift172, Lefty1, Lefty2, Mks1, Pcsk5, Pds5b, Plxnd1, Smarca4, Srsf10, Tgfb2, Zfpm2
